Set: coenzyme biosynthetic process (GO:0009108)
Species: Drosophila melanogaster
Database: FlyEnrichr library GO Biological Process 2018
Set type: genes annotated to a Gene Ontology biological process

Genes (23):
- CG12116 (uncharacterized protein)
- CG13551 (uncharacterized protein)
- CG14721 (uncharacterized protein)
- CG15343 (uncharacterized protein)
- CG31473 (uncharacterized protein)
- CG5828 (uncharacterized protein)
- cin (cinnamon)
- Dhpr (Dihydropteridine reductase)
- Dpck (Dephospho-CoA kinase)
- fbl (fumble)
- Las (Lipoic acid synthase)
- Mocs1 (Molybdenum cofactor synthesis 1)
- Mthfs (Methenyltetrahydrofolate synthetase)
- Ppat-Dpck (Bifunctional Phosphopantetheine adenylyltransferase - Dephospho-CoA kinase)
- Ppcdc (Phosphopantothenoylcysteine decarboxylase)
- Ppcs (Phosphopantothenoylcysteine synthetase)
- pr (purple)
- Pu (Punch)
- Rfk (Riboflavin kinase)
- Sam-S (S-adenosylmethionine Synthetase)
- sgll (sugarlethal)
- Sptr (Sepiapterin reductase)
- Uba4 (Ubiquitin-like activating enzyme 4)
